# PMC4196925-pone.0109760.s005.xlsx-Supp Table 1 Genes In Immune mo-HIF1A Mod HIF1A

Organism: Homo sapiens
Source: Enrichr library Rummagene transcription factors
Set type: gene sets mined from supplementary tables of open-access papers
Resource: https://rummagene.com/

Genes (81):
ADAM17, ADPGK, AP3B1, ATP11A, B3GNT5, BCL10, BMP2K, BNIP2, CCNK, CCR1, CFAP74, CHMP2B, CMIP, CPEB2, CPEB3, CSRNP1, CTSS, CWC25, DCTN4, DDIT3, DMXL2, ELF1, ERP44, ETV6, EVI5,
FAM120A, FAM91A1, FCGR2A, FCGR2B, FCGR2C, FEM1C, FGD4, GDAP2, GINM1, GNA13, GNB4, GORASP1, HACD4, HIF1A, HK2, HORMAD1, ICAM1, ITPRID2, KDM1B, KDM7A, KLHL18, LACTB, MCL1, MCTP1, MNT,
MTMR6, NFIL3, NOTCH2, NR1H2, PFKFB3, PIK3AP1, PIM3, PLAGL1, PLAUR, PLEK, PLXDC2, PTPRE, QKI, RAB1A, RELT, RLIM, RNASEK, RNF39, SCO2, STK17B, STX11, TET3, TLX2, TRIB1, TSC22D2,
USP8, VAMP3, VTI1A, YTHDF3, ZMIZ1, ZSWIM6

Study: PMC4196925
